# cytoophidium

Organism: Escherichia coli K-12
Source: Gene Ontology annotations
Aspect: cellular component
Evidence codes: IDA direct assay; IEA electronic annotation

A filamentous, membrane-less subcellular structure composed primarily of polymerized metabolic enzymes, most notably cytidine triphosphate synthase (CTPS). Cytoophidia are evolutionarily conserved structures found across archaea, bacteria, and eukaryotes.

Genes annotated directly (1):
- pyrG (CTP synthetase): located in, IDA PMID:32507415; IEA

Identifier: GO:0097268
Parent terms: is a supramolecular fiber
